Category: Signaling: PKC
Species: Caenorhabditis elegans
Database: WormCat

Genes (4):
F48G7.9 pkc-1 pkc-2 pkc-3
